Organism: Mus musculus
Source: Gene Ontology annotations
Aspect: biological process
Evidence codes: ISO sequence orthology

Genes annotated directly (1):
- Ambp (alpha 1 microglobulin/bikunin precursor): involved in, ISO

Further genes annotated to more specific terms (1):
Hccs

GO term: cytochrome c metabolic process
The chemical reactions and pathways involving cytochrome c.
Identifier: GO:1903606
Synonyms: cytochrome c metabolism
Parent terms: is a cytochrome metabolic process
Child terms with annotated genes: cytochrome c biosynthetic process (1)
